membrane protein ectodomain proteolysis
Macaca mulatta, Gene Ontology annotations

The proteolytic cleavage of transmembrane proteins and release of their ectodomain (extracellular domain).

Identifier: GO:0006509
Synonyms: ectodomain cleavage
Parent terms: is a membrane protein proteolysis
Child terms with annotated genes: constitutive protein ectodomain proteolysis (1)
Aspect: biological process
Evidence codes: IBA biological aspect of ancestor; IEA electronic annotation

Genes annotated directly (2):
- ADAM19 (ADAM metallopeptidase domain 19): involved in, IBA
- PSEN2 (presenilin 2): involved in, IBA; IEA

Genes annotated directly: involved in, IEA; IBA (5):
ADAM9, PSEN1, ADAM17, BACE2, BACE1

Genes annotated directly: involved in, IEA (9):
- A0A5F7Z9Q7
- ADAM10 (ADAM metallopeptidase domain 10)
- APH1A (aph-1 homolog A, gamma-secretase subunit)
- DAG1 (dystroglycan 1)
- ERAP1 (endoplasmic reticulum aminopeptidase 1)
- MYH9 (myosin heavy chain 9)
- NCSTN (nicastrin)
- PRKCQ (protein kinase C theta)
- PSENEN (presenilin enhancer, gamma-secretase subunit)
